GO term: UAC codon-amino acid adaptor activity
Species: Nakaseomyces glabratus CBS 138
Database: Gene Ontology annotations
Description: A triplet codon-amino acid adaptor activity that recognizes a UAC codon.
Identifier: GO:0033410
Synonyms: TAC codon-amino acid adaptor activity
Parent terms: is a triplet codon-amino acid adaptor activity
Aspect: molecular function
Evidence codes: ISM sequence model; ISO sequence orthology

Genes annotated directly (7):
- tY(GUA)6 (tRNA-Tyr): enables, ISM PMID:9023104
- tY(GUA)3 (tRNA-Tyr): enables, ISM PMID:9023104
- tY(GUA)4 (tRNA-Tyr): enables, ISM PMID:9023104
- tY(GUA)7mt: enables, ISM PMID:9023104; ISO PMID:12527359
- tY(GUA)1 (tRNA-Tyr): enables, ISM PMID:9023104
- tY(GUA)5 (tRNA-Tyr): enables, ISM PMID:9023104
- tY(GUA)2 (tRNA-Tyr): enables, ISM PMID:9023104
